Organism: Homo sapiens
Source: miEAA, GO Annotations indirect mature

microRNAs (495):
hsa-miR-889-5p, hsa-miR-30b-3p, hsa-miR-335-5p, hsa-miR-15a-5p, hsa-miR-302c-3p, hsa-miR-125a-5p, hsa-miR-589-3p, hsa-miR-6884-5p, hsa-miR-744-5p, hsa-miR-6771-3p, hsa-miR-8089, hsa-miR-3136-5p, hsa-miR-3142, hsa-miR-6836-5p, hsa-miR-195-5p, hsa-miR-3922-5p, hsa-miR-6514-3p, hsa-miR-3691-3p, hsa-miR-5008-5p, hsa-miR-4709-5p, hsa-miR-323a-5p, hsa-miR-1184, hsa-miR-377-5p, hsa-miR-154-5p, hsa-miR-6889-5p,
hsa-miR-483-3p, hsa-miR-29a-3p, hsa-miR-624-3p, hsa-miR-4311, hsa-miR-6133, hsa-miR-6129, hsa-miR-100-5p, hsa-miR-6083, hsa-miR-218-5p, hsa-miR-4725-3p, hsa-miR-6785-5p, hsa-miR-6877-3p, hsa-miR-617, hsa-miR-485-5p, hsa-miR-6513-5p, hsa-miR-3929, hsa-miR-6745, hsa-miR-181b-5p, hsa-miR-1249-5p, hsa-miR-4291, hsa-miR-4695-3p, hsa-miR-874-5p, hsa-miR-5683, hsa-miR-4436a, hsa-miR-6763-5p,
hsa-miR-6515-5p, hsa-miR-2117, hsa-miR-3924, hsa-miR-511-3p, hsa-miR-4776-3p, hsa-miR-1909-3p, hsa-miR-7159-5p, hsa-miR-4448, hsa-miR-99b-5p, hsa-miR-6739-5p, hsa-miR-6825-5p, hsa-miR-124-3p, hsa-miR-4477a, hsa-miR-6760-5p, hsa-miR-211-3p, hsa-miR-7-5p, hsa-miR-544b, hsa-miR-4302, hsa-miR-6890-5p, hsa-miR-665, hsa-miR-199b-5p, hsa-miR-185-5p, hsa-miR-125a-3p, hsa-miR-6779-5p, hsa-miR-1285-5p,
hsa-miR-4534, hsa-miR-375-3p, hsa-miR-133a-3p, hsa-miR-21-5p, hsa-miR-320a-3p, hsa-miR-27b-3p, hsa-miR-346, hsa-miR-200b-3p, hsa-miR-4533, hsa-miR-28-5p, hsa-miR-130a-3p, hsa-miR-122-5p, hsa-miR-6812-3p, hsa-miR-15b-5p, hsa-miR-149-3p, hsa-miR-4306, hsa-miR-149-5p, hsa-miR-224-5p, hsa-miR-455-3p, hsa-miR-18a-5p, hsa-miR-3978, hsa-miR-1304-3p, hsa-miR-410-3p, hsa-miR-761, hsa-miR-27a-3p,
hsa-miR-6882-5p, hsa-miR-3179, hsa-miR-4667-5p, hsa-miR-4725-5p, hsa-miR-198, hsa-miR-132-3p, hsa-miR-454-5p, hsa-miR-4510, hsa-miR-6134, hsa-miR-4728-5p, hsa-miR-214-5p, hsa-miR-1245b-5p, hsa-miR-18b-5p, hsa-miR-939-5p, hsa-miR-372-3p, hsa-miR-342-5p, hsa-miR-4670-5p, hsa-miR-6797-5p, hsa-miR-4452, hsa-miR-345-5p, hsa-miR-1912-3p, hsa-miR-186-5p, hsa-miR-29b-3p, hsa-miR-1273h-5p, hsa-miR-4659b-3p,
hsa-miR-4261, hsa-miR-3065-5p, hsa-miR-520a-3p, hsa-miR-6780b-5p, hsa-miR-5680, hsa-miR-5580-3p, hsa-miR-519c-3p, hsa-miR-1245a, hsa-miR-636, hsa-miR-5699-5p, hsa-miR-4438, hsa-miR-1226-3p, hsa-miR-4299, hsa-miR-4527, hsa-miR-656-3p, hsa-let-7i-5p, hsa-miR-4286, hsa-miR-374a-5p, hsa-miR-6875-3p, hsa-miR-6871-3p, hsa-miR-8082, hsa-miR-24-3p, hsa-miR-6086, hsa-miR-4658, hsa-miR-3175,
hsa-miR-6792-3p, hsa-miR-130b-5p, hsa-miR-429, hsa-miR-190a-3p, hsa-miR-6847-3p, hsa-miR-302b-3p, hsa-miR-384, hsa-miR-302d-5p, hsa-miR-144-3p, hsa-miR-4649-3p, hsa-miR-7978, hsa-miR-30c-1-3p, hsa-miR-526b-3p, hsa-miR-186-3p, hsa-miR-3135b, hsa-miR-7160-5p, hsa-let-7c-5p, hsa-miR-32-5p, hsa-miR-5693, hsa-miR-4662a-5p, hsa-miR-6127, hsa-miR-4481, hsa-miR-4536-5p, hsa-miR-6499-3p, hsa-miR-4726-5p,
hsa-miR-504-3p, hsa-miR-128-3p, hsa-miR-155-5p, hsa-miR-363-5p, hsa-miR-493-5p, hsa-miR-548ac, hsa-miR-3919, hsa-miR-4676-5p, hsa-miR-4640-5p, hsa-miR-223-5p, hsa-miR-6857-3p, hsa-miR-376c-3p, hsa-miR-6830-5p, hsa-miR-17-5p, hsa-miR-3674, hsa-miR-6851-5p, hsa-miR-3140-5p, hsa-miR-6088, hsa-miR-6845-3p, hsa-miR-193a-5p, hsa-miR-548ay-3p, hsa-miR-135b-3p, hsa-miR-4257, hsa-miR-98-5p, hsa-miR-4644,
hsa-miR-383-3p, hsa-miR-4635, hsa-miR-2110, hsa-miR-222-3p, hsa-miR-520d-3p, hsa-miR-4753-3p, hsa-miR-6840-3p, hsa-miR-3198, hsa-miR-608, hsa-miR-8068, hsa-miR-5572, hsa-miR-509-3p, hsa-miR-92b-3p, hsa-miR-4758-5p, hsa-miR-6782-5p, hsa-miR-4500, hsa-miR-4513, hsa-miR-943, hsa-miR-6783-5p, hsa-miR-1-3p, hsa-miR-373-3p, hsa-miR-512-3p, hsa-miR-6739-3p, hsa-miR-548q, hsa-miR-6806-5p,
hsa-miR-3689d, hsa-miR-6839-5p, hsa-miR-603, hsa-miR-6750-5p, hsa-miR-651-3p, hsa-miR-625-5p, hsa-miR-331-3p, hsa-miR-4802-3p, hsa-miR-6132, hsa-miR-6867-5p, hsa-miR-26b-5p, hsa-miR-6799-5p, hsa-miR-200c-3p, hsa-miR-326, hsa-miR-6079, hsa-miR-3153, hsa-miR-1238-5p, hsa-miR-8059, hsa-miR-4773, hsa-miR-143-3p, hsa-miR-1183, hsa-miR-9-5p, hsa-miR-18a-3p, hsa-miR-329-5p, hsa-miR-6873-5p,
hsa-miR-578, hsa-miR-1245b-3p, hsa-miR-6777-5p, hsa-miR-10a-3p, hsa-miR-5681a, hsa-miR-30c-2-3p, hsa-miR-3202, hsa-miR-4700-5p, hsa-miR-520e-3p, hsa-miR-302e, hsa-miR-130b-3p, hsa-miR-3197, hsa-miR-4639-5p, hsa-miR-4456, hsa-miR-496, hsa-miR-6077, hsa-miR-5194, hsa-miR-4680-3p, hsa-miR-6835-3p, hsa-miR-31-3p, hsa-miR-203a-3p, hsa-miR-6503-5p, hsa-miR-361-3p, hsa-miR-6765-5p, hsa-miR-450a-2-3p,
hsa-miR-4664-5p, hsa-miR-129-5p, hsa-miR-6847-5p, hsa-miR-148a-5p, hsa-miR-3121-5p, hsa-miR-192-5p, hsa-miR-4668-5p, hsa-miR-6737-5p, hsa-miR-33a-3p, hsa-miR-302d-3p, hsa-miR-432-5p, hsa-miR-151a-3p, hsa-miR-6780a-5p, hsa-miR-487b-3p, hsa-miR-4756-3p, hsa-miR-5698, hsa-miR-4439, hsa-miR-6749-3p, hsa-miR-519b-3p, hsa-miR-7156-5p, hsa-miR-485-3p, hsa-let-7b-5p, hsa-miR-324-5p, hsa-miR-143-5p, hsa-miR-215-5p,
hsa-miR-4662a-3p, hsa-miR-3619-5p, hsa-miR-542-5p, hsa-miR-20a-5p, hsa-miR-922, hsa-miR-6844, hsa-miR-6859-5p, hsa-miR-6738-5p, hsa-miR-1305, hsa-miR-583, hsa-miR-190b-5p, hsa-miR-6880-5p, hsa-miR-497-5p, hsa-miR-1307-3p, hsa-miR-520b-3p, hsa-miR-6819-5p, hsa-miR-92a-3p, hsa-miR-330-3p, hsa-miR-4422, hsa-miR-6788-5p, hsa-miR-6819-3p, hsa-miR-5187-3p, hsa-let-7f-5p, hsa-miR-4451, hsa-miR-548d-3p,
hsa-miR-125b-5p, hsa-miR-6069, hsa-miR-1277-5p, hsa-miR-516a-3p, hsa-miR-4478, hsa-miR-500b-3p, hsa-miR-4716-3p, hsa-miR-3689b-3p, hsa-miR-6514-5p, hsa-miR-509-3-5p, hsa-miR-302a-5p, hsa-miR-3121-3p, hsa-miR-6883-5p, hsa-miR-1252-5p, hsa-miR-4471, hsa-miR-3122, hsa-miR-4273, hsa-miR-190a-5p, hsa-miR-6822-5p, hsa-miR-18b-3p, hsa-miR-7109-3p, hsa-miR-4284, hsa-miR-6856-5p, hsa-miR-509-5p, hsa-miR-4418,
hsa-miR-548h-3p, hsa-miR-519a-3p, hsa-miR-101-5p, hsa-miR-3188, hsa-miR-519d-3p, hsa-miR-876-3p, hsa-miR-6722-3p, hsa-miR-6790-5p, hsa-miR-570-3p, hsa-miR-302a-3p, hsa-miR-3907, hsa-miR-6733-5p, hsa-miR-6812-5p, hsa-miR-5000-3p, hsa-miR-424-5p, hsa-miR-1200, hsa-miR-618, hsa-miR-4307, hsa-miR-1247-5p, hsa-miR-7977, hsa-miR-4427, hsa-miR-196b-5p, hsa-miR-6728-3p, hsa-miR-4309, hsa-miR-450a-1-3p,
hsa-miR-302b-5p, hsa-miR-4691-5p, hsa-miR-4747-5p, hsa-miR-3150a-3p, hsa-miR-3125, hsa-miR-654-3p, hsa-miR-1289, hsa-miR-30a-5p, hsa-miR-574-5p, hsa-miR-6130, hsa-miR-154-3p, hsa-miR-3652, hsa-miR-4430, hsa-let-7c-3p, hsa-miR-4294, hsa-miR-760, hsa-miR-6794-5p, hsa-miR-197-3p, hsa-miR-5010-3p, hsa-miR-520c-3p, hsa-miR-378j, hsa-miR-4770, hsa-miR-199a-5p, hsa-miR-409-3p, hsa-miR-644a,
hsa-miR-6758-5p, hsa-miR-6811-3p, hsa-miR-3689c, hsa-miR-6516-5p, hsa-let-7a-5p, hsa-miR-99a-5p, hsa-miR-4680-5p, hsa-miR-184, hsa-miR-4288, hsa-miR-615-3p, hsa-miR-1301-3p, hsa-let-7e-5p, hsa-miR-548v, hsa-miR-1295b-5p, hsa-miR-4271, hsa-miR-575, hsa-miR-6810-5p, hsa-miR-4260, hsa-miR-544a, hsa-miR-505-3p, hsa-miR-183-3p, hsa-miR-632, hsa-miR-3942-3p, hsa-miR-548at-3p, hsa-miR-20b-5p,
hsa-miR-548z, hsa-miR-3200-3p, hsa-miR-3927-3p, hsa-miR-6855-3p, hsa-miR-8085, hsa-miR-1976, hsa-miR-16-5p, hsa-miR-4711-3p, hsa-miR-6730-5p, hsa-miR-3148, hsa-miR-4745-5p, hsa-miR-7106-5p, hsa-miR-421, hsa-miR-106b-5p, hsa-miR-6831-5p, hsa-miR-7108-3p, hsa-miR-6838-5p, hsa-miR-192-3p, hsa-miR-199a-3p, hsa-miR-567, hsa-miR-1343-5p, hsa-miR-3191-5p, hsa-miR-6747-5p, hsa-miR-4762-3p, hsa-miR-101-3p,
hsa-miR-412-3p, hsa-miR-4659a-3p, hsa-miR-6068, hsa-miR-93-5p, hsa-miR-6857-5p, hsa-miR-4473, hsa-miR-520f-3p, hsa-miR-17-3p, hsa-miR-887-5p, hsa-miR-8079, hsa-miR-3157-3p, hsa-miR-3689a-3p, hsa-miR-10a-5p, hsa-miR-765, hsa-miR-6895-5p, hsa-let-7g-5p, hsa-miR-345-3p, hsa-miR-146b-3p, hsa-miR-548bb-3p, hsa-miR-3913-5p, hsa-miR-526b-5p, hsa-miR-7847-3p, hsa-miR-4651, hsa-miR-106a-5p, hsa-miR-1914-3p,
hsa-miR-610, hsa-miR-539-5p, hsa-miR-5196-5p, hsa-miR-874-3p, hsa-miR-214-3p, hsa-miR-576-5p, hsa-miR-3927-5p, hsa-miR-4458, hsa-miR-26a-5p, hsa-miR-6731-5p, hsa-miR-423-5p, hsa-miR-3916, hsa-miR-320b, hsa-miR-488-3p, hsa-let-7d-5p, hsa-miR-5011-5p, hsa-miR-4324, hsa-miR-6832-5p, hsa-miR-299-3p, hsa-miR-297

microRNA set: activation of protein kinase B activity (GO:0032148)
